Compound: MESULERGINE
Species: Homo sapiens
Database: Probes & Drugs

Targets (10):
- HTR2C (5-hydroxytryptamine receptor 2C): biochemical pActivity 8.75
- HTR1A (5-hydroxytryptamine receptor 1A): biochemical pActivity 6.71
- HTR1B (5-hydroxytryptamine receptor 1B): biochemical pActivity 6.19
- HTR7 (5-hydroxytryptamine receptor 7): biochemical pActivity 7.74
- HTR2A (5-hydroxytryptamine receptor 2A): biochemical pActivity 7.34
- HTR1D (5-hydroxytryptamine receptor 1D): biochemical pActivity 5.77
- HTR6 (5-hydroxytryptamine receptor 6): biochemical pActivity 5.59
- HTR2B (5-hydroxytryptamine receptor 2B): biochemical pActivity 8.6
- HTR5A (5-hydroxytryptamine receptor 5A): biochemical pActivity 6.0
- HTR5BP (5-hydroxytryptamine receptor 5B, pseudogene): biochemical pActivity 6.0
